Breast_Hannemann05_80genes
Homo sapiens, GeneSigDB

Table 2A supplementary: Top 80 genes (paired samples)

Tissue: Breast
Study organism: Human
Platform: Custom cDNA Array
Source paper: PMID 15908647, SuppTable21

Genes (43):
ARHGEF18, ASIP, ATP5ME, ATP5MF, CBL, CBX3, CCN1, CDH12, CEP41, CFH, CHD4, CHURC1, CKS1B, CKS2, DMAC1, EGR1, ENTR1, EVI2B, FDPS, H2AZ2, H3-3A, H4C2, LSM7, MCM4, MLLT10,
MRPL36, MRPS11, MTHFD2, NME1, OAZ2, PCBP2, PHF8, POLR2H, PRC1, PSMA7, RPL35, SDF2, SLC26A4, SYT1, TIMM8B, TNPO3, WAC, ZNF596
